# potassium channel activity

Organism: Pseudomonas aeruginosa PAO1
Source: Gene Ontology annotations
Aspect: molecular function
Evidence codes: IBA biological aspect of ancestor

Enables the energy-independent facilitated diffusion of a potassium ion through a transmembrane aqueous pore or channel.

Genes annotated directly (1):
- trkA (potassium transporter inner membrane associated protein): enables, IBA

Further genes annotated to more specific terms (1):
PA1496

Identifier: GO:0005267
Parent terms: is a monoatomic cation channel activity; is a potassium ion transmembrane transporter activity
Child terms with annotated genes: voltage-gated potassium channel activity (1)
